AS1
Caenorhabditis elegans, WormBase anatomy annotations

Ventral cord motor neuron, innervates dorsal muscles, no ventral counterpart

Identifier: WBbt:0003925
Parent terms: is a AS neuron; is a retrovesicular ganglion neuron

Genes expressed here (9):
- coq-8 (Atypical kinase coq-8, mitochondrial): WBPaper00027036
- unc-62 (Homeobox protein unc-62): WBPaper00060123 | enriched, WBPaper00061651; WBPaper00065841
- unc-8 (Degenerin unc-8): WBPaper00060815 | enriched, WBPaper00065841
- unc-17 (Vesicular acetylcholine transporter unc-17): WBPaper00049020 | enriched, WBPaper00061651; WBPaper00065841
- unc-55 (Nuclear hormone receptor unc-55): WBPaper00041941
- ace-2 (Carboxylic ester hydrolase): WBPaper00049020
- unc-53 (Adapter protein unc-53;Calponin-homology (CH) domain-containing protein): WBPaper00005353 | enriched, WBPaper00061651
- cho-1 (High-affinity choline transporter 1): WBPaper00049020 | enriched, WBPaper00061651; WBPaper00065841
- lin-41 (Protein lin-41): WBPaper00061922

Genes expressed here: WBPaper00060123 | enriched, WBPaper00065841 (4):
mab-5, unc-4, ceh-13, zag-1

Genes expressed here: WBPaper00060123 (17):
ceh-30, ceh-41, ceh-39, ceh-58, ceh-44, ceh-21, ceh-38, ceh-48, ceh-20, zfh-2, nsy-7, ceh-100, ceh-89, ceh-18, ceh-82, ceh-74, ceh-88

Genes expressed here: enriched, WBPaper00061651; WBPaper00065841 (43):
- acr-14 (AcetylCholine Receptor)
- acr-2 (Acetylcholine receptor subunit beta-type acr-2)
- acs-2 (Medium-chain acyl-CoA ligase ACSF2, mitochondrial)
- C13A2.12 (Trichohyalin)
- C26D10.6 (G protein)
- cle-1 (Collagen alpha-1(XVIII) chain;Endostatin domain-containing protein;Fibronectin type-III domain-containing protein)
- elt-1 (GATA-type domain-containing protein;Transcription factor elt-1)
- F22F1.2 (non-specific serine/threonine protein kinase)
- F38B6.6 (Protein O-mannosyl-transferase F38B6.6)
- F46C5.2 (uncharacterized protein)
- F47D12.3 (BTB/POZ domain-containing protein)
- F53F8.6 (uncharacterized protein)
- gbb-2 (Gamma-aminobutyric acid type B receptor subunit 2)
- hecw-1 (E3 ubiquitin-protein ligase hecw-1)
- K07C11.7 (Calcineurin-like phosphoesterase domain-containing protein;UPF0046 protein K07C11.7)
- K09E4.4 (Alpha-N-acetylglucosaminidase)
- K09F6.10 (DNA-directed DNA polymerase)
- K09F6.13 (Nuclear receptor domain-containing protein)
- K09F6.9 (Major sperm protein)
- lin-39 (Homeobox protein lin-39)
- lron-14 (eLRR (extracellular Leucine-Rich Repeat) ONly)
- mab-9 (T-box protein 12)
- madd-4 (Protein madd-4)
- mig-1 (Frizzled-4)
- nlp-21 (Neuropeptide-Like Protein)
- nlp-9 (Neuropeptide-Like Protein)
- nlr-1 (Neurexin like receptor 1)
- nssp-78 (Accessory protein 7b;Zf-C5HC2 domain-containing protein)
- odr-2 (Homolog of Odr-2 (Two);Protein quiver;Protein sleepless)
- oig-5 (Ig-like domain-containing protein)
- sng-1 (Synaptogyrin homolog 1)
- tsp-7 (Tetraspanin)
- twk-13 (Potassium channel domain-containing protein)
- twk-30 (Fibronectin type-III domain-containing protein)
- twk-43 (Potassium channel domain-containing protein)
- twk-7 (TWiK family of potassium channels protein 7)
- unc-3 (Transcription factor unc-3)
- unc-77 (Sodium leak channel NALCN)
- unc-80 (Protein unc-80)
- W05E10.5 (GATA zinc finger domain-containing protein 14-like)
- ZK757.2 (uncharacterized protein)
- zyx-1 (Zyxin)
- zzz-1 (G-protein coupled receptors family 1 profile domain-containing protein)

Genes expressed here: enriched, WBPaper00061651 (39):
- F57A8.1 (Protein TSSC4)
- F28E10.1 (BZIP_Maf domain-containing protein;Flocculation protein FLO11-like;IF rod domain-containing protein;Muscle M-line assembly protein unc-89;Titin;Titin-like;Transposase)
- his-62 (putative histone H2B 4)
- sup-1 (Protein SUP-1)
- tbb-2 (Tubulin beta-2 chain)
- rplp-0 (Large ribosomal subunit protein uL10)
- rrn-3.1 (26S ribosomal RNA)
- spc-1 (Spectrin alpha chain)
- unc-54 (Myosin-4)
- cpna-5 (Copine family protein 5)
- snt-1 (C2 domain-containing protein;Synaptotagmin-1)
- F43C9.2 (Calmodulin;EF-hand domain-containing protein)
- Y53F4B.45 (ncRNA)
- exc-7 (RRM domain-containing protein)
- lin-42 (PAS domain-containing protein;Period protein homolog lin-42)
- lfi-1 (Rootletin-like coiled-coil domain-containing protein)
- rab-3 (Ras-related protein Rab-3)
- lep-5 (ncRNA)
- F13E9.11 (uncharacterized protein)
- npr-2 (G-protein coupled receptors family 1 profile domain-containing protein)
- frm-1 (Moesin/ezrin/radixin homolog 1)
- gpd-2 (Glyceraldehyde-3-phosphate dehydrogenase 2)
- unc-44 (AO66 ankyrin;Ankyrin-2;Trans-sialidase;UNC-44;ZU5 domain-containing protein)
- tpan-1 (Antitoxin)
- linc-25 (ncRNA)
- hil-2 (Histone H1.2)
- ZK742.6 (uncharacterized protein)
- lntl-1 (LIN-24 (Twenty-four) Like)
- his-24 (Histone 24)
- rol-6 (Cuticle collagen rol-6)
- aqp-2 (Aquaporin-9)
- sax-7 (Fibronectin type-III domain-containing protein;Neuroglian)
- cmd-1 (Calmodulin;EF-hand domain-containing protein)
- T10B5.4 (N-acetyltransferase domain-containing protein;aralkylamine N-acetyltransferase)
- C08G9.1 (Activin_recp domain-containing protein)
- eat-6 (Sodium/potassium-transporting ATPase subunit alpha)
- unc-70 (Spectrin beta chain)
- tba-1 (Tubulin alpha chain)
- ND6 (NADH dehydrogenase subunit 6)

Genes expressed here: enriched, WBPaper00065841 (381):
T21E8.4, smd-1, T10C6.7, sod-4, F16C3.1, zig-10, acr-24, F02A9.1, C26G2.2, zig-8, ZC581.3, Y57G11C.20, snt-5, glb-22, C56G2.4, twk-49, T08G11.3, frpr-17, Y92H12BL.4, gem-4, C45G9.8, C01G5.25, Y46D2A.1, aak-1, ZK353.10,
B0563.18, cutl-19, poml-2, F56F10.2, tag-191, acy-4, egl-36, C50E3.6, nanp-1, Y45F3A.1, exp-2, F21D5.9, F58E6.11, mex-3, trp-1, Y47A7.2, acr-17, Y106G6E.8, nlp-15, F10E7.9, T13H5.1, C25A6.1, gtnt-3, ZK1067.4, F54E4.4,
crb-3, dmsr-2, gur-5, ZK622.5, flp-18, rsa-2, nep-26, mom-5, R07B1.11, nep-21, C02B10.3, T10C6.16, bug-1, H08M01.1, F22B5.4, lurp-1, ccb-2, gnrr-5, twk-39, K01A11.1, wrt-6, linc-35, cdh-1, sem-4, flp-9,
T05E11.7, pugs-6, C45G9.15, gbb-1, unc-49, nssp-20, Y46D2A.6, tsp-8, srh-53, cutl-15, lin-17, gnrr-1, Y73E7A.3, pry-1, gab-1, C03H5.10, Y46H3C.7, acs-20, syg-1, cyts-1, unc-129, F45E1.5, hot-6, nkcc-1, F21A9.2,
unc-82, F11C1.4, srb-17, frpr-19, gst-11, pdf-1, K10H10.6, twk-48, glr-5, magu-2, hpo-30, C18B2.2, F27B3.6, C24H12.11, Y37F4.1, tlp-1, K01A11.8, sphr-1, eff-1, alh-12, npr-5, nssp-21, Y51H7BR.4, T25B9.3, hot-8,
mgl-3, iglr-1, shc-2, ceh-12, ncam-1, lec-3, dop-5, ndnf-1, trhr-1, ZC487.1, pde-1, F08G5.19, glb-32, rrc-1, talp-3, F10C2.3, spi-4, vab-7, C49C8.2, rhgf-1, 2L52.1, Y66C5A.1, fbxb-67, W06F12.2, F32B5.2,
glb-7, C49C8.8, ZC449.4, ckr-1, T28D6.5, smp-1, C01C4.3, F08F3.1, mihp-1, npr-37, marc-5, mbr-1, F10G8.8, R10E12.2, D2007.2, C54G7.1, npr-7, dyc-1, R10E11.5, dmsr-7, unc-6, acs-24, Y32F6A.4, nssp-53, msa-1,
let-756, kdin-1, del-1, mec-9, tmc-1, K09F6.6, dmsr-5, dhcr-24, ugt-65, sto-2, dyf-18, F59A6.2, col-130, cut-3, clc-3, K02C4.5, bar-1, twk-35, hlh-31, sto-6, K09F6.15, twk-29, ZK849.1, T28F12.1, T20B3.14,
F42A9.18, T09F5.1, vnut-1, glb-30, C39F7.1, srg-40, Y18H1A.18, Y54E2A.10, flp-32, plr-1, ztf-26, T05C1.2, glb-13, mig-13, Y105E8A.1, hex-1, H43I07.4, fhod-1, ZK673.11, lin-2, Y116F11A.6, rgef-1, lect-2, dbl-1, VM106R.1,
npr-30, M03E7.1, Y76B12C.9, egl-5, lgc-31, kvs-1, sre-23, rpy-1, unc-59, nssp-10, pqn-52, snpc-4, ZC84.1, ins-10, C44H4.6, dop-3, T19C3.3, kel-8, Y72A10A.1, W08A12.3, nlp-58, acr-20, F14B4.1, C47E8.3, F52A8.3,
ZC155.2, mig-22, nlp-71, F29B9.12, R07D5.2, mctp-1, F49F1.14, nssp-11, lgc-36, F57B7.2, gon-1, ckr-2, lgc-37, dmsr-3, hpo-36, F09B9.5, cpd-2, hlh-32, npr-4, C24H12.2, linc-156, lgc-4, F55C5.6, ssr-2, F08G5.3,
Y53F4B.51, gut-2, dmsr-8, F15G9.6, F11C1.10, arrd-26, kal-1, H23N18.5, ttr-52, acp-1, acr-18, sfrp-1, kcnl-4, ugt-48, ifc-2, tag-180, C06E7.2, hot-2, unc-1, nssp-12, mec-1, F42A9.9, K09F6.14, lpr-7, lgc-38,
T08G5.13, EGAP4.1, gopc-1, cal-2, Y75B8A.44, cest-19, twk-17, T23G4.2, tag-89, ZK652.8, lad-2, C05B5.4, nlp-7, sad-1, clec-250, R02D5.4, asic-1, acc-4, cpg-7, K03H6.5, C47E12.12, fbxb-69, del-9, bnc-1, T19C4.5,
vab-23, unc-75, hhat-1, syg-2, pgp-6, Y46H3C.5, nlp-13, F59F5.5, lgc-57, nlp-11, H01G02.3, lron-5, F02A9.7, ZK757.1, ZK54.3, gpdh-1, pzls-1, twk-46, lgc-55, cah-6, ctbp-1, C15F1.2, hlh-17, lgc-35, flp-11,
gar-2, acr-9, cal-8, gnrr-4, K10D6.4, F38G1.3, F23C8.13, F59A7.14, dop-1, Y119C1B.3, frpr-5, prkl-1, H14E04.2, acr-15, twk-40, B0198.3, lgc-39, blos-2, acr-19, jnk-1, F08D12.12, Y53F4B.12, cha-1, nssp-30, R13H4.7,
dct-6, agr-1, slc-36.5, unc-41, asp-9, Y34B4A.10
